Phenotype: membrane depolarization
Species: Danio rerio
Database: ZFIN single-gene phenotypes, by affected structure or process
Description: The process in which membrane potential decreases with respect to its steady-state potential, usually from negative potential to a more positive potential. For example, the initial depolarization during the rising phase of an action potential is in the direction from the negative steady-state resting potential towards the positive membrane potential that will be the peak of the action potential.
Identifier: GO:0051899
Parent terms: is a regulation of membrane potential
Aspect: biological process

Genes whose perturbation gives this phenotype (2):
- kcnj13 (potassium inwardly rectifying channel subfamily J member 13): (increased occurrence) kcnj13<db230/db230> ZDB-PUB-120215-11
- atp1a2a (ATPase Na+/K+ transporting subunit alpha 2a): (process quality) TU + MO1-atp1a2a ZDB-PUB-121102-40
